Organism: Homo sapiens
Source: MSigDB 2026.2.Hs, Human Phenotype Ontology

Members (68):
- CLDN16 (claudin 16)
- HOXA13 (homeobox A13)
- PSKH1 (protein serine kinase H1)
- MRPS7 (mitochondrial ribosomal protein S7)
- SLC41A1 (solute carrier family 41 member 1)
- CC2D2A (coiled-coil and C2 domain containing 2A)
- TMEM260 (transmembrane protein 260)
- CPT2 (carnitine palmitoyltransferase 2)
- ALG9 (ALG9 alpha-1,2-mannosyltransferase)
- NPHP1 (nephrocystin 1)
- C3 (complement C3)
- HPRT1 (hypoxanthine phosphoribosyltransferase 1)
- THBD (thrombomodulin)
- IFT56 (intraflagellar transport 56)
- DBH (dopamine beta-hydroxylase)
- AVPR2 (arginine vasopressin receptor 2)
- GATM (glycine amidinotransferase)
- NT5E (5'-nucleotidase ecto)
- FLT1 (fms related receptor tyrosine kinase 1)
- CFHR1 (complement factor H related 1)
- HBB (hemoglobin subunit beta)
- CFI (complement factor I)
- GAMT (guanidinoacetate N-methyltransferase)
- C1GALT1C1 (C1GALT1 specific chaperone 1)
- BICC1 (BicC family RNA binding protein 1)
- CFHR3 (complement factor H related 3)
- ADAMTS13 (ADAM metallopeptidase with thrombospondin type 1 motif 13)
- CCND1 (cyclin D1)
- NFE2L2 (NFE2 like bZIP transcription factor 2)
- ATP6V1B1 (ATPase H+ transporting V1 subunit B1)
- CORIN (corin, serine peptidase)
- STOX1 (storkhead box 1)
- ALG5 (ALG5 dolichyl-phosphate beta-glucosyltransferase)
- MUC1 (mucin 1, cell surface associated)
- CFB (complement factor B)
- CFH (complement factor H)
- DNAJB11 (DnaJ heat shock protein family (Hsp40) member B11)
- EHHADH (enoyl-CoA hydratase and 3-hydroxyacyl CoA dehydrogenase)
- GALNT2 (polypeptide N-acetylgalactosaminyltransferase 2)
- LMNA (lamin A/C)
- FAM20A (FAM20A golgi associated secretory pathway pseudokinase)
- CTNS (cystinosin, lysosomal cystine transporter)
- COQ4 (coenzyme Q4)
- EEFSEC (eukaryotic elongation factor, selenocysteine-tRNA specific)
- WDR19 (WD repeat domain 19)
- SLC22A12 (solute carrier family 22 member 12)
- MLIP (muscular LMNA interacting protein)
- IFT140 (intraflagellar transport 140)
- SLC4A2 (solute carrier family 4 member 2)
- SLC4A1 (solute carrier family 4 member 1 (Diego blood group))
- HNF1B (HNF1 homeobox B)
- FAN1 (FANCD2 and FANCI associated nuclease 1)
- UMOD (uromodulin)
- INVS (inversin)
- NEK8 (NIMA related kinase 8)
- APRT (adenine phosphoribosyltransferase)
- PKD1 (polycystin 1, transient receptor potential channel interacting)
- PLD4 (phospholipase D family member 4)
- TREX1 (three prime repair exonuclease 1)
- GANAB (glucosidase II alpha subunit)
- PAX2 (paired box 2)
- ELP1 (elongator acetyltransferase complex subunit 1)
- SEC61A1 (SEC61 translocon subunit alpha 1)
- COQ7 (coenzyme Q7, hydroxylase)
- GRHPR (glyoxylate and hydroxypyruvate reductase)
- PKD2 (polycystin 2, transient receptor potential cation channel)
- ALG8 (ALG8 alpha-1,3-glucosyltransferase)
- CD46 (CD46 molecule)

Set: HP_ABNORMAL_CIRCULATING_CREATININE_CONCENTRATION
Abnormal circulating creatinine concentration. An abnormal concentration of creatinine in the blood. [https://orcid.org/0000-0002-0736-9199]
Exact source: HP:0012100
